Kinase: SMG1 (SMG1 nonsense mediated mRNA decay associated PI3K related kinase)
Species: Homo sapiens
Database: KEA3, prePPI library
Content: binding partners predicted by PrePPI

Interacting proteins (327):
ABCE1, ABI1, ABL1, ACOX1, ADNP, AGFG1, AGK, AGO1, AGO3, AGO4, AHCTF1, AKT1, ALMS1, ALYREF, APC, ATM, ATR, ATXN1, ATXN2, AUH, AXIN1, BARD1, BCL2, BDKRB2, BRCA1,
CAB39, CAD, CASC3, CD44, CD81, CDH5, CDK12, CELF1, CEP57, CKAP5, CLK1, CLK4, CLTC, CNKSR3, CPSF7, CREBBP, CTIF, CUL3, DCP1A, DCP1B, DCP2, DCPS, DDX19B, DDX25, DDX39A,
DDX39B, DOCK7, DUSP16, DYRK1A, EEF2, EGFR, EIF2S1, EIF3E, EIF4A3, ELAVL1, EMSY, EP300, ERBB2, ERI1, ERRFI1, ESCO1, ESR1, ETF1, ETFDH, EXOSC10, EXOSC4, FER, FMR1, FYN, FYTTD1,
G3BP2, GALNT1, GLE1, GRB2, GRK2, GSK3B, GSPT1, GSPT2, HAUS2, HHEX, HIPK3, HNRNPA1, HNRNPA2B1, HNRNPA3, HNRNPC, HNRNPD, HNRNPR, HSP90AA1, HSP90B1, HSPA4, HSPA5, HTR6, IGF1R, IMPA1, INPP5J,
IP6K1, IRS2, JAK2, KHDRBS1, KHSRP, LATS1, LMNA, LMTK2, LPIN1, LRPPRC, LRRK2, LSG1, LUC7L3, LYN, MAGOH, MALT1, MAP3K1, MAP3K12, MEX3B, MIF, MLH1, MLXIP, MLXIPL, MMS19, MORC3,
MRE11, MTOR, MTPAP, MYC, NBN, NCBP1, NCBP2, NDC1, NDNF, NF1, NIPBL, NUDT21, NUP107, NUP133, NUP153, NUP155, NUP160, NUP205, NUP210, NUP35, NUP42, NUP43, NUP50, NUP54, NUP58,
NUP85, NUP93, NUP98, NXF1, NXF2, NXF3, NXF5, NXT1, OSM, PABPC1, PABPC3, PABPC4, PABPN1, PAN2, PAN3, PAPOLA, PARN, PCBP2, PCF11, PEX13, PHAX, PI4KA, PI4KAP2, PI4KB, PIGG,
PIGM, PIK3C2A, PIK3C2B, PIK3C2G, PIK3C3, PIK3CA, PIK3CB, PIK3CD, PIK3CG, PIK3R1, PIKFYVE, PIP5K1A, PITPNM3, PLCG1, PLCG2, PLEK, PLPPR4, PML, PNN, PNPT1, PNRC2, POLR2E, POP1, PPARA, PPARD,
PPARGC1A, PPP1R10, PPP1R12A, PPP1R8, PPWD1, PRKAA1, PRKAB2, PRKCA, PRKCI, PRKCZ, PRKDC, PRPF38B, PRPF39, PRPF40A, PTBP2, PTBP3, PTEN, PTK2, PTK2B, PTPN11, PYM1, RAD23B, RAD50, RAE1, RANBP2,
RBFOX1, RBL2, RBM17, RBM22, RBM25, RBM26, RBM27, RBM39, RBM5, RBM8A, RNPS1, RUVBL1, RUVBL2, SACM1L, SCAF11, SCAF8, SEH1L, SERBP1, SF1, SFPQ, SFSWAP, SHPRH, SIRT1, SLBP, SMAD3,
SMAD4, SMAD7, SMAD9, SMG1, SMG5, SMG6, SMG7, SMG8, SMG9, SNAPIN, SNW1, SOAT1, SQSTM1, SREK1, SRSF10, SRSF11, STAT1, STAT3, STAU1, STK4, SUMO1, SYK, SYNCRIP, TAF1, TAOK3,
TELO2, TENT2, TENT4B, TERF1, TERF2, TGFB1, TGFBR1, TGFBR2, THOC1, THOC2, THOC5, THOC6, THOC7, TNIK, TNKS, TNRC6A, TP53, TPR, TRIM24, TRIM28, TRPM7, TSC1, TTI1, TUBA1A, TUBG1,
TUT1, TUT4, TUT7, UBR5, UHMK1, UPF1, UPF2, UPF3A, UPF3B, VCP, XIAP, XPO1, XPO6, XPO7, XRN1, YES1, YTHDC1, YWHAG, YWHAH, YWHAQ, YWHAZ, ZC3H3, ZCCHC8, ZFP36L1, ZFP36L2,
ZHX2, ZRANB2
